Organism: Homo sapiens
Source: Harmonizome dataset CCLE Cell Line Gene Mutation Profiles
Set type: cell line
Association: gene-cell line associations by mutation of gene in cell line
Measurement: gene mutation by hybrid capture sequencing

Genes (70):
- TNNI3K (TNNI3 interacting kinase)
- PMS1 (PMS1 homolog 1, mismatch repair system component)
- RUNX2 (RUNX family transcription factor 2)
- ILK (integrin linked kinase)
- CDK11B (cyclin dependent kinase 11B)
- KRAS (KRas proto-oncogene, GTPase)
- HIF1A (hypoxia inducible factor 1 subunit alpha)
- TNK2 (tyrosine kinase non receptor 2)
- DDR2 (discoidin domain receptor tyrosine kinase 2)
- FLI1 (Fli-1 proto-oncogene, ETS transcription factor)
- MAST3 (microtubule associated serine/threonine kinase 3)
- CSMD3 (CUB and Sushi multiple domains 3)
- BIRC3 (baculoviral IAP repeat containing 3)
- ITGB1 (integrin subunit beta 1)
- PDGFRA (platelet derived growth factor receptor alpha)
- CTNNA2 (catenin alpha 2)
- ERG (ETS transcription factor ERG)
- STK32A (serine/threonine kinase 32A)
- CLTCL1 (clathrin heavy chain like 1)
- CPAMD8 (C3 and PZP like alpha-2-macroglobulin domain containing 8)
- EP300 (EP300 lysine acetyltransferase)
- ADAM28 (ADAM metallopeptidase domain 28)
- NCOA3 (nuclear receptor coactivator 3)
- MLH1 (mutL homolog 1)
- LMNA (lamin A/C)
- ITPR1 (inositol 1,4,5-trisphosphate receptor type 1)
- EGF (epidermal growth factor)
- CEP43 (centrosomal protein 43)
- ITPR2 (inositol 1,4,5-trisphosphate receptor type 2)
- CHD8 (chromodomain helicase DNA binding protein 8)
- GUCY2C (guanylate cyclase 2C)
- CHIC2 (cysteine rich hydrophobic domain 2)
- BTG1 (BTG anti-proliferation factor 1)
- HNF1A (HNF1 homeobox A)
- FLT4 (fms related receptor tyrosine kinase 4)
- ZNF608 (zinc finger protein 608)
- KMT2C (lysine methyltransferase 2C)
- TRPS1 (transcriptional repressor GATA binding 1)
- NR1H2 (nuclear receptor subfamily 1 group H member 2)
- PAX3 (paired box 3)
- CXCL12 (C-X-C motif chemokine ligand 12)
- EPHA6 (EPH receptor A6)
- ARID1A (AT-rich interaction domain 1A)
- MAF (MAF bZIP transcription factor)
- VEGFC (vascular endothelial growth factor C)
- NPAT (nuclear protein, coactivator of histone transcription)
- PDE4DIP (phosphodiesterase 4D interacting protein)
- CNTN6 (contactin 6)
- TTN (titin)
- ZMYM2 (zinc finger MYM-type containing 2)
- CNTRL (centriolin)
- KAT7 (lysine acetyltransferase 7)
- STAG3 (STAG3 cohesin complex component)
- RPS6KL1 (ribosomal protein S6 kinase like 1)
- RECQL4 (RecQ like helicase 4)
- NCAM1 (neural cell adhesion molecule 1)
- AKAP12 (A-kinase anchoring protein 12)
- NEK1 (NIMA related kinase 1)
- TP53 (tumor protein p53)
- NUP210 (nucleoporin 210)
- NPM1 (nucleophosmin 1)
- BCR (BCR activator of RhoGEF and GTPase)
- PTPRU (protein tyrosine phosphatase receptor type U)
- PBX1 (PBX homeobox 1)
- FBN1 (fibrillin 1)
- KAT6B (lysine acetyltransferase 6B)
- ADAM17 (ADAM metallopeptidase domain 17)
- MYO3B (myosin IIIB)
- ZNF668 (zinc finger protein 668)
- MAP3K1 (mitogen-activated protein kinase kinase kinase 1)

Gene list: MIAPACA2
A immortal human cell line cell that has the characteristics: Human cell line derived from pancreatic cancer. TKG0227(Deposited from Tohoku Univ.) (Cell Line Ontology, CLO_0050101)
